Organism: Mus musculus
Source: Gene Ontology annotations
Aspect: cellular component
Evidence codes: IBA biological aspect of ancestor; IDA direct assay; IEA electronic annotation; ISO sequence orthology; ISS sequence or structural similarity; NAS non-traceable author statement

Genes annotated directly (14):
- Ostc: part of, NAS PMID:31831667; IEA; IBA; ISO
- Rpn2 (ribophorin II): part of, NAS PMID:31831667; IEA; IBA; ISO
- Dad1 (defender against cell death 1): part of, NAS PMID:31831667; IEA; ISS; IBA; 1 more
- Rpn1 (ribophorin I): part of, IDA PMID:27974209; NAS PMID:31831667; IBA; IEA; 1 more
- Magt1 (magnesium transporter 1): part of, NAS PMID:31831667; ISS; IBA; IEA; 1 more
- Ddost (dolichyl-di-phosphooligosaccharide-protein glycotransferase): part of, NAS PMID:31831667; ISS; IBA; ISO
- Mlec (malectin): part of, ISO
- Krtcap2 (keratinocyte associated protein 2): part of, IDA PMID:15835887; NAS PMID:31831667; IEA; ISO
- Stt3b: part of, NAS PMID:31831667; ISS; IBA; IEA; 1 more
- Trex1 (three prime repair exonuclease 1): part of, IDA PMID:26320659
- Stt3a: part of, NAS PMID:31831667; ISS; IBA; IEA; 1 more
- Tusc3 (tumor suppressor candidate 3): part of, NAS PMID:31831667; ISS; IBA; IEA; 1 more
- Tmem258 (transmembrane protein 258): part of, NAS PMID:31831667; IEA; ISO
- Ost4: part of, NAS PMID:31831667; IBA; IEA; ISO

GO term: oligosaccharyltransferase complex
A protein complex that is found in the endoplasmic reticulum membrane of eukaryotes and transfers lipid-linked oligosaccharide precursor to asparagine residues on nascent proteins. The complex includes at least eight non-identical subunits. Different forms of the complex containing distinct subunits have been detected in mammals.
Identifier: GO:0008250
Synonyms: oligosaccharyl transferase complex; OST complex
Parent terms: is a membrane protein complex; is a endoplasmic reticulum protein-containing complex; is a transferase complex; part of endoplasmic reticulum membrane
Child terms with annotated genes: oligosaccharyltransferase complex A (9); oligosaccharyltransferase complex B (8)
